Organism: Homo sapiens
Source: Probes & Drugs

Targets (5):
- TRIM13 (tripartite motif containing 13): agonist
- OPRM1 (opioid receptor mu 1): biochemical pActivity 6.7
- OPRD1 (opioid receptor delta 1): biochemical pActivity 6.7
- OPRK1 (opioid receptor kappa 1): biochemical pActivity 6.7
- POMC (proopiomelanocortin): agonist

Compound: DIHYDROMORPHINE
